resistance to chemicals: decreased (cumene hydroperoxide)
Nakaseomyces glabratus CBS 138, Candida Genome Database phenotype annotations

Parent terms: is a resistance to chemicals: decreased

Genes whose perturbation gives this phenotype (1):
- AP1: null, classical genetics PMID:23455613
